Compound: ENAPOTAMAB VEDOTIN
Species: Homo sapiens
Database: DGIdb

Targets (16):
- AXL (AXL receptor tyrosine kinase): binder; ChEMBL
- TUBA1A (tubulin alpha 1a): inhibitor; ChEMBL
- TUBA1B (tubulin alpha 1b): inhibitor; ChEMBL
- TUBA1C (tubulin alpha 1c): inhibitor; ChEMBL
- TUBA3C (tubulin alpha 3c): inhibitor; ChEMBL
- TUBA3E (tubulin alpha 3e): inhibitor; ChEMBL
- TUBA4A (tubulin alpha 4a): inhibitor; ChEMBL
- TUBB (tubulin beta class I): inhibitor; ChEMBL
- TUBB1 (tubulin beta 1 class VI): inhibitor; ChEMBL
- TUBB2A (tubulin beta 2A class IIa): inhibitor; ChEMBL
- TUBB2B (tubulin beta 2B class IIb): inhibitor; ChEMBL
- TUBB3 (tubulin beta 3 class III): inhibitor; ChEMBL
- TUBB4A (tubulin beta 4A class IVa): inhibitor; ChEMBL
- TUBB4B (tubulin beta 4B class IVb): inhibitor; ChEMBL
- TUBB6 (tubulin beta 6 class V): inhibitor; ChEMBL
- TUBB8 (tubulin beta 8 class VIII): inhibitor; ChEMBL
